# GRK2 (G protein-coupled receptor kinase 2)

Organism: Homo sapiens
Source: PTMsigDB
Category: kinase substrate sites from in vitro kinase-to-phosphosite screens

Substrates and sites (109):
- ACBD3 (acyl-CoA binding domain containing 3): S393
- AKAP8 (A-kinase anchoring protein 8): T681
- ALDOA (aldolase, fructose-bisphosphate A): S17
- ATP2B1 (ATPase plasma membrane Ca2+ transporting 1): T1129
- ATP5F1A (ATP synthase F1 subunit alpha): S52
- BZW2 (basic leucine zipper and W2 domains 2): S412
- C11orf58 (chromosome 11 open reading frame 58): S82
- C1QBP (complement C1q binding protein): S201; S213
- CAST (calpastatin): S456
- CEP43 (centrosomal protein 43): S323
- CKB (creatine kinase B): S163
- CLASP1 (cytoplasmic linker associated protein 1): S246
- CLNS1A (chloride nucleotide-sensitive channel 1A): S102
- CNOT12 (CCR4-NOT transcription complex subunit 12): S1328
- COA6 (cytochrome c oxidase assembly factor 6): S73
- CPSF2 (cleavage and polyadenylation specific factor 2): S419
- CSE1L (chromosome segregation 1 like): S366
- CTNNA1 (catenin alpha 1): S295
- CTPS1 (CTP synthase 1): T581
- DCTN1 (dynactin subunit 1): S380
- DEK (DEK proto-oncogene): S197
- DHX9 (DExH-box helicase 9): S125
- DYNLL1 (dynein light chain LC8-type 1): S14
- EAPP (E2F associated phosphoprotein): S111
- EIF2S1 (eukaryotic translation initiation factor 2 subunit alpha): T279
- EIF2S2 (eukaryotic translation initiation factor 2 subunit beta): T31
- EPRS1 (glutamyl-prolyl-tRNA synthetase 1): S750
- F5H8D7: S385
- FKBP5 (FKBP prolyl isomerase 5): S445
- G3BP2 (G3BP stress granule assembly factor 2): T227
- GAPVD1 (GTPase activating protein and VPS9 domains 1): S740
- GIT1 (GIT ArfGAP 1): S385
- GRK2 (G protein-coupled receptor kinase 2): S487; S501
- HDAC1 (histone deacetylase 1): S421
- HDAC2 (histone deacetylase 2): S392
- HNRNPDL (heterogeneous nuclear ribonucleoprotein D like): S8
- HNRNPH1 (heterogeneous nuclear ribonucleoprotein H1): S63
- HSP90B1 (heat shock protein 90 beta family member 1): S306
- HSPA4L (heat shock protein family A (Hsp70) member 4 like): S508
- HTATSF1 (HIV-1 Tat specific factor 1): S600
- IFI16 (interferon gamma inducible protein 16): S456
- KPNA3 (karyopherin subunit alpha 3): S60
- KPNA4 (karyopherin subunit alpha 4): S60
- KTI12 (KTI12 chromatin associated homolog): S179
- LARP1 (La ribonucleoprotein 1, translational regulator): S550; S554
- MAP4 (microtubule associated protein 4): S643
- MCM3 (minichromosome maintenance complex component 3): S711
- MCM7 (minichromosome maintenance complex component 7): S314
- MDH1 (malate dehydrogenase 1): S243
- METAP2 (methionyl aminopeptidase 2): S60
- MFAP1 (microfibril associated protein 1): S118
- MPHOSPH10 (M-phase phosphoprotein 10): S171
- NAA10 (N-alpha-acetyltransferase 10, NatA catalytic subunit): S198; S201
- NAP1L1 (nucleosome assembly protein 1 like 1): S143
- NAP1L4 (nucleosome assembly protein 1 like 4): S121; S125; T117
- NCAPD2 (non-SMC condensin I complex subunit D2): S1330
- NOC2L (NOC2 like nucleolar associated transcriptional repressor): S672
- NTMT1 (N-terminal Xaa-Pro-Lys N-methyltransferase 1): S3
- NUDCD2 (NudC domain containing 2): S142
- PA2G4 (proliferation-associated 2G4): T382
- PDIA3 (protein disulfide isomerase family A member 3): S474
- PDIA4 (protein disulfide isomerase family A member 4): S468
- PDXDC1 (pyridoxal dependent decarboxylase domain containing 1): S630; S688
- PDZD8 (PDZ domain containing 8): S496
- PGRMC2 (progesterone receptor membrane component 2): S208; T211
- PHF6 (PHD finger protein 6): S111
- PKM (pyruvate kinase M1/2): S346
- PKN2 (protein kinase N2): T910
- PODXL2 (podocalyxin like 2): S520
- PRDX6 (peroxiredoxin 6): S186
- PRKRA (protein activator of interferon induced protein kinase EIF2AK2): S18
- PRP4K (pre-mRNA processing factor kinase PRP4K): S580
- PSMA3 (proteasome 20S subunit alpha 3): S243
- PTGES3 (prostaglandin E synthase 3): S118
- RBM33 (RNA binding motif protein 33): S41
- RETREG3 (reticulophagy regulator family member 3): S130
- RIC8A (RIC8 guanine nucleotide exchange factor A): T440
- RIOK2 (RIO kinase 2): S332; S335; S412; S380
- RPRD2 (regulation of nuclear pre-mRNA domain containing 2): S337
- RPS17 (ribosomal protein S17): T102
- SEL1L (SEL1L adaptor subunit of SYVN1 ubiquitin ligase): S66
- SETD2 (SET domain containing 2, histone lysine methyltransferase): S1417
- SHCBP1 (SHC binding and spindle associated 1): S42
- SHTN1 (shootin 1): S473
- SLC1A5 (solute carrier family 1 member 5): S311
- SQSTM1 (sequestosome 1): S328; S332
- SRPK1 (SRSF protein kinase 1): S35
- ST13 (ST13 Hsp70 interacting protein): S75; S79
- STRAP (serine/threonine kinase receptor associated protein): S325; S348; S351
- TACC1 (transforming acidic coiled-coil containing protein 1): S44
- TLE3 (TLE family member 3, transcriptional corepressor): S197
- TNPO1 (transportin 1): S331
- TPR (translocated promoter region, nuclear basket protein): S1838
- TRIM28 (tripartite motif containing 28): S479
- TRMT10C (tRNA methyltransferase 10C, mitochondrial RNase P subunit): S80
- TRMT112 (tRNA methyltransferase activator subunit 11-2): T118
- TUFM (Tu translation elongation factor, mitochondrial): S116
- TXLNG (taxilin gamma): S86
- UBR4 (ubiquitin protein ligase E3 component n-recognin 4): S2886
- UBXN7 (UBX domain protein 7): S285
- USP14 (ubiquitin specific peptidase 14): S457
- USP47 (ubiquitin specific peptidase 47): S815
- VCP (valosin containing protein): S13
- VIM (vimentin): S459
- VPS50 (VPS50 subunit of EARP/GARPII complex): S559
- WASHC2C (WASH complex subunit 2C): S320
- XPO1 (exportin 1): S1031
- XRCC1 (X-ray repair cross complementing 1): S416
- ZRANB2 (zinc finger RANBP2-type containing 2): S120
